Organism: Mus musculus
Source: Mouse Genome Informatics, Mammalian Phenotype annotations of single-gene genotypes

Genes whose perturbation gives this phenotype (1):
- Rb1 (RB transcriptional corepressor 1): Rb1<tm1Brd>/Rb1<+> PMID:12234974; Rb1<tm1Tyj>/Rb1<+> PMID:17893233

Phenotype: increased thyroid C-cell carcinoma incidence
greater than the expected number of a malignant neoplasm derived from the calcitonin producing C-cells of the thyroid gland, occurring in a specific population in a given time period
Identifier: MP:0010345
Synonyms: increased C cell thyroid carcinoma incidence; increased C-cell thyroid carcinoma incidence; increased thyroid C cell carcinoma incidence; increased thyroid parafollicular carcinoma incidence; increased thyroid parafollicular cell carcinoma incidence
Parent terms: is a increased thyroid carcinoma incidence
